# anterior segment dysgenesis 3

Organism: Homo sapiens
Source: Rat Genome Database disease ontology annotations
Evidence codes: EXP inferred from experiment; IAGP association of genotype and phenotype

An anterior segment dysgenesis that has material basis in heterozygous mutation in the FOXC1 gene on chromosome 6p25.

Genes annotated directly (2):
- IFT140 (intraflagellar transport 140): IAGP from ClinVar PMID:25741868
- FOXC1 (forkhead box C1): EXP from CTD; IAGP from ClinVar; IAGP from OMIM; 6 more

Identifier: DOID:0080608
Synonyms: ASGD3; FOXC1-RELATED ANTERIOR SEGMENT DYSGENESIS; glaucoma iridogoniodysplasia, familial; IGDA; IRID 1; IRID1
Parent terms: is a autosomal dominant disease; is a anterior segment dysgenesis; is a glaucoma
